popliteal pterygium syndrome
Drosophila melanogaster, Alliance of Genome Resources disease annotations

A syndrome characterized by abnormal development of the face, skin and genitals. Clinical expressions of the disease include cleft lip, with or without cleft palate, contractures of the lower extremities, abnormal external genitalia, syndactyly of fingers and/or toes, and a pyramidal skin fold over the hallux nail. It has material basis in mutations in the IRF6 gene on chromosome 1.

Identifier: DOID:0060055
Synonyms: cleft lip-palate, paramedian mucous cysts of the lower lip, popliteal pterygium, digital and genital anomalies; facio-genito-popliteal syndrome; faciogenitopopliteal syndrome; popliteal web syndrome; PPS
Parent terms: is a autosomal dominant disease; is a syndactyly; is a cleft palate; is a Urogenital Abnormalities; is a Lower Extremity Deformities, Congenital; is a Eye Abnormalities; is a cleft lip
Evidence codes: IEA electronic annotation

Associated genes (1):
- IKKbeta (I-kappaB kinase beta): implicated via orthology, IEA based on CHUK (Hsa)
